Organism: Sus scrofa
Source: Gene Ontology annotations
Aspect: biological process
Evidence codes: IBA biological aspect of ancestor; IEA electronic annotation; ISS sequence or structural similarity

Genes annotated directly (3):
- DAG1 (dystroglycan 1): involved in, ISS
- GABRA1 (gamma-aminobutyric acid type A receptor subunit alpha1): involved in, IBA; IEA
- LGI2 (leucine rich repeat LGI family member 2): involved in, IBA; IEA

Genes annotated directly: involved in, IEA (8):
GABRG2 GABRB3 CLSTN2 PLXNB1 NPAS4 CBLN4 SRGAP2 HAPLN4

Genes annotated directly: involved in, IBA (7):
GABRA3, GABRA4, GABRA5, GABRA6, GABRE, GABRG1, GABRG3

GO term: inhibitory synapse assembly
The aggregation, arrangement and bonding together of a set of components to form an inhibitory synapse.
Identifier: GO:1904862
Synonyms: inhibitory synapse formation
Parent terms: is a synapse assembly
